Organism: Arabidopsis thaliana
Source: Gene Ontology annotations
Aspect: biological process
Evidence codes: IBA biological aspect of ancestor; IMP mutant phenotype

Genes annotated directly (3):
- AT1G18310 (glycosyl hydrolase family 81 protein): involved in, IBA
- AT3G50990 (Peroxidase superfamily protein): acts upstream of or within, IMP PMID:23572548
- AT5G15870 (glycosyl hydrolase family 81 protein): involved in, IBA

GO term: cell wall polysaccharide catabolic process
The chemical reactions and pathways resulting in the breakdown of cell wall polysaccharides.
Identifier: GO:0044347
Synonyms: cell wall polysaccharide breakdown
Parent terms: is a polysaccharide catabolic process; is a cell wall polysaccharide metabolic process; is a cell wall macromolecule catabolic process
